GO term: erythrocyte development
Species: Macaca mulatta
Database: Gene Ontology annotations
Description: The process whose specific outcome is the progression of an erythrocyte over time, from its formation to the mature structure.
Identifier: GO:0048821
Synonyms: RBC development; red blood cell development
Parent terms: is a myeloid cell development; part of erythrocyte differentiation
Child terms with annotated genes: erythrocyte maturation (6); enucleate erythrocyte development (2); nucleate erythrocyte development (1)
Aspect: biological process
Evidence codes: IBA biological aspect of ancestor; IEA electronic annotation; ISS sequence or structural similarity

Genes annotated directly (1):
- MED1 (mediator complex subunit 1): involved in, IEA; ISS

Genes annotated directly: involved in, IBA (7):
- HBE1 (hemoglobin subunit epsilon 1)
- HBA (hemoglobin, alpha 2)
- HBQ1 (hemoglobin subunit theta 1)
- HBM (hemoglobin subunit mu)
- HBA1 (hemoglobin subunit alpha 1)
- HBB (hemoglobin subunit beta)
- HBG2 (hemoglobin, gamma G)

Genes annotated directly: involved in, IEA (7):
LYAR, NCKAP1L, SLC25A40, DMTN, ABCB10, GATA1, SH2B3

Further genes annotated to more specific terms (7):
- ZBTB7A (zinc finger and BTB domain containing 7A)
- SMIM1 (small integral membrane protein 1)
- G6PD (glucose-6-phosphate dehydrogenase)
- PLEK2 (pleckstrin 2)
- BAP1 (BRCA1 associated deubiquitinase 1)
- HEATR3 (HEAT repeat containing 3)
- NEMP1 (nuclear envelope integral membrane protein 1)
